Organism: Rattus norvegicus
Source: Rat Genome Database, Mammalian Phenotype annotations

Genes whose perturbation gives this phenotype (1):
- Mc4r (melanocortin 4 receptor): PMID:24400148

Phenotype: increased glycosylated hemoglobin level
greater than normal blood concentration of a modified form of hemoglobin with an attached saccharide molecule
Identifier: MP:0006353
Synonyms: increased glycosylated haemoglobin A1c level; increased glycosylated haemoglobin level; increased glycosylated hemoglobin A1c level; increased HbA1c level
Parent terms: is a abnormal glycosylated hemoglobin level; is a increased circulating protein level
